OLIG3 (oligodendrocyte transcription factor 3)
Homo sapiens, ChEA3 tissue library, lymphatic

Content: genes co-expressed with the factor in samples of this tissue

Co-expressed genes (300):
RP13-34L8.8, RP3-474G15.1, RP11-554D14.1, RP5-1128N12.2, RP11-109E12.4, RP11-143E21.1, RP11-393N21.1, RP11-359P18.8, POM121L13P, VN1R31P, UBE2V1P10, VN1R66P, PPP6R2P1, RP11-515C16.7, RP11-715F10.6, CEND1P1, RP11-449J3.3, AF003529.2, OR4A6P, RP6-29D12.2, RP11-344L13.1, RP11-313I2.13, GCSHP2, RP11-98P2.1, CABYRP1,
HPRT1P3, AC012075.1, AC079112.1, GRXCR2, MTND5P4, ABHD17AP9, RP11-960H2.1, AP000647.3, RP11-429O2.1, MTND1P28, RP11-493E3.2, AC152010.1, DEFB112, NPAP1P7, OR6D1P, ARAFP2, RP5-1024G6.9, RP11-118H4.3, OR7E25P, RP11-408E5.6, MTATP6P18, UBTFL3, SMC4P1, RP11-15E1.4, AC009477.7,
RCC2P3, ABC9-43961700F1.1, RP11-696N14.3, XXBAC-B33L19.10, RP11-380I10.3, ZACNP1, RP11-719N22.1, KRT127P, MTCYBP27, MTND4P1, RP11-38O14.5, OR52X1P, RP11-75A9.1, RP11-692E14.1, GLUD1P9, FAM47DP, RP11-163O19.1, RPS4XP23, RPL9P15, RP5-965K10.3, RP11-565H13.3, RP11-212J19.1, CYP2A7P1, RP11-272G22.1, OR7A15P,
AC011753.6, KRTAP13-1, RP11-18O11.2, SNRPCP1, RP11-216M21.8, AC005034.2, AC013269.5, FECHP1, RP11-149P14.1, KRTAP10-3, SPANXA1, SPANXA2, OR4K8P, RP11-203F10.1, RP11-361M4.1, OR51N1P, RP11-219H23.1, RP11-351N4.4, RP11-483E23.4, RP11-467D10.2, GPR139, RP11-118N24.2, RP11-111A24.2, RP11-345P4.11, BCRP9,
RP4-753D5.3, OR10G6, OR10P1, RP11-103C3.2, YWHAQP9, RP11-500M10.1, AC171558.3, RP6-60B16.1, MTND1P26, RP11-82O2.2, AC124944.4, MED15P5, IQCF4P, RP11-702C7.2, RP11-453O22.1, RP11-19P22.7, RP11-541H12.1, RP11-163O19.3, TRIM64DP, RP11-1003J3.1, ZNF877P, NKAIN1P1, CTC-499B15.1, IGHVIII-2-1, RP11-710E1.1,
OR1E3, ZNF971P, CKBP1, CTD-2132H18.5, UBE2DNL, SPATA31E2P, AC009237.13, TRMT112P5, HNRNPDLP2, MTND6P10, TRIM60P16, CTD-2060F24.1, CCT8L2, KRASP1, GS1-69O6.1, RP11-80F22.8, RP11-97N10.1, RP11-505K1.1, RP11-697E23.1, RPL7AP13, CLDN17, AC009237.16, RP11-651K21.1, CTD-2057J6.2, CTD-2311B13.10,
RP11-300I6.5, AC003958.6, AC068538.2, MTND4P8, DYNLL1P6, RP11-1149M3.2, WBP1LP6, RPSAP60, OR10S1, RP11-638O6.1, ACTRT1, GPR32, OR8Q1P, SPATA31D2P, RBM22P13, RP5-925F19.1, RP1-203C2.4, RP11-371E8.2, RP11-747H12.1, MTND5P40, NDUFB4P9, AC004062.2, RP11-438O11.1, AC016724.6, RP11-48L13.1,
AC092646.1, CYP46A4P, RP11-45D17.1, OR2A41P, PRAMEF29P, OR4L1, AC092421.1, OR4D7P, CASP3P1, RP11-529A4.9, RP11-58O3.1, CH507-145C22.2, RP11-358N4.5, SPANXN4, RP5-1108M17.5, NR1H5P, TRIM51JP, KRTAP19-1, CH17-223I5.10, OR7A11P, RAB28P4, RP11-292K15.2, RP11-59E19.3, SAGE3P, OFD1P18Y,
GS1-466O4.3, RP11-284L19.1, RP1-56K13.6, RP11-72M10.7, RP11-528A4.3, RP11-572C15.3, ARF4P3, RP11-617O8.1, RP4-669B10.6, SPANXN1, BNIP3P32, RP11-983C2.1, ELOCP18, RP11-158O16.1, OR9R1P, OR5D3, TEX13B, KRTAP9-8, CTC-394G3.2, ATG4AP1, RP6-166C19.14, OR51A5P, RP11-216M21.9, OR52E3P, WBP1LP3,
RP11-129H15.1, RP11-843B15.3, ZNF646P1, DEFB115, RP11-108M12.2, OR6C1, OR4A5, LCE3B, AC079776.6, KRTAP23-1, MRM3P1, AC011998.4, OR9I2P, KRTAP20-3, RAP1BP2, KRTAP9-12P, OR5V1, CFAP53P1, NF1P3, NPS, OR2W2P, RP11-361A23.2, OR6C70, AC037482.2, AC011225.1,
AC005741.2, FAM8A5P, CTD-2616J11.15, TRIM51DP, OR4A1P, RP11-485B17.5, RP11-468N14.4, RP11-688H10.1, PRYP2, OR2U1P, KRTAP4-2, RP11-627D16.2, TSPY13P, OR5M4P, CH17-223I5.1, BP-2168N6.1, OR7G15P, MTND4LP12, MRPS33P3, RP5-1068H6.1, KRTAP19-6, OR8I1P, CTC-461H2.3, OR8A3P, MESTP2,
AC013467.1, AKR1B1P4, OTOP2, OR5M7P, MORF4L1P6, YY1P2, RP11-485B17.3, WBP1LP4, SIX6, RP11-480G7.3, AC068135.1, OR4M2, BPY2DP, RP1-107N3.2, CTC-278L1.1, OR5M3, RP11-286H14.1, MED15P4, LUZP4P1, TSPY12P, MKNK2P1, FEM1AP3, RP5-1193P9.4, RP11-325E14.2, AC010492.4
